Organism: Rattus norvegicus
Source: Alliance of Genome Resources disease annotations
Evidence codes: IEA electronic annotation

Associated genes (2):
- Pcyt1a (phosphate cytidylyltransferase 1A, choline): implicated via orthology, IEA based on PCYT1A (Hsa)
- Bscl2 (BSCL2 lipid droplet biogenesis associated, seipin): implicated via orthology, IEA based on Seipin (Dme)

Further genes annotated to more specific terms (5):
- Agpat2 (1-acylglycerol-3-phosphate O-acyltransferase 2)
- Cav1 (caveolin 1)
- Cavin1 (caveolae associated protein 1)
- Pparg (peroxisome proliferator-activated receptor gamma)
- Srebf1 (sterol regulatory element binding transcription factor 1)

Disease: congenital generalized lipodystrophy
A lipodystrophy that is characterized by extreme scarcity of subcutaneous fat, muscular hypertrophy, fatty liver, hypertriglyceremia and metabolic complications including insulin resistance.
Identifier: DOID:0050585
Synonyms: Berardinelli Seip congenital lipodystrophy; Berardinelli Seip syndrome; Berardinelli syndrome; Brunzell syndrome; Brunzell syndrome (with bone cysts); congenital generalized lipodystrophies
Parent terms: is a autosomal recessive disease; is a physical disorder; is a complete generalized lipodystrophy
Child terms with annotated genes: congenital generalized lipodystrophy type 1 (1); congenital generalized lipodystrophy type 2 (3); congenital generalized lipodystrophy type 3 (1); congenital generalized lipodystrophy type 4 (1)
